GO term: negative regulation of Toll receptor ligand protein activation cascade
Species: Drosophila melanogaster
Database: Gene Ontology annotations
Description: Any process that stops, prevents or reduces the frequency, rate or extent of Toll receptor ligand protein activation cascade.
Identifier: GO:0160035
Parent terms: is a regulation of Toll receptor ligand protein activation cascade; is a negative regulation of protein activation cascade
Regulates: negatively regulates Toll receptor ligand protein activation cascade
Aspect: biological process
Evidence codes: IDA direct assay; IGI genetic interaction; IMP mutant phenotype

Genes annotated directly (4):
- nec (necrotic): involved in, IMP PMID:10489372; IMP PMID:11063688; IGI with psh PMID:12098703
- Spn27A (Serpin 27A): involved in, IMP (part of dorsal/ventral axis specification) PMID:14654000; IDA PMID:14667416
- Spn42Dd (Serpin 42Dd): involved in, IDA PMID:14667416; IGI with SPE PMID:21576362
- Spn88Ea (Serpin 88Ea): involved in, IMP PMID:19581577
